Relations of Homo sapiens NPBWR1 in curated interaction databases, through Pathway Commons

NPBWR1 interacts with GPRASP1 (IntAct) [PMID 15086532]; GPRASP2 (IntAct) [PMID 15086532]; NPB (BioGRID/HPRD) [PMID 12401809]; NPW (BioGRID/HPRD) [PMID 12401809]; UBQLN2 (IntAct/BioGRID) [PMID 32296183].